Gene set: dnmt3l
Organism: Homo sapiens
Source: Harmonizome dataset GeneRIF Biological Term Annotations
Set type: biological term
Association: gene-biological term associations from literature-supported statements describing functions of genes
Measurement: association by literature curation
DNA (cytosine-5-)-methyltransferase 3-like. CpG methylation is an epigenetic modification that is important for embryonic development, imprinting, and X-chromosome inactivation. Studies in mice have demonstrated that DNA methylation is required for mammalian development. This gene encodes a nuclear protein with similarity to DNA methyltransferases, but is not thought to function as a DNA methyltransferase as it does not contain the amino acid residues necessary for methyltransferase activity. However, it does stimulate de novo methylation by DNA cytosine methyltransferase 3 alpha and is thought to be required for the establishment of maternal genomic imprints. This protein also mediates transcriptional repression through interaction with histone deacetylase 1. Alternatively spliced transcript variants encoding different isoforms have been found for this gene. [provided by RefSeq, Jul 2012] (NCBI Entrez Gene Database, 29947)

Genes (8):
DNMT3A, DNMT3B, DNMT3L, MSH4, RELA, SYCP3, TDG, TRAF1
